# Human betacoronavirus 2c EMC/2012 N protein (gene: N)

Organism: Homo sapiens
Source: Enrichr library Virus-Host PPI P-HIPSTer 2020
Set type: human proteins that interact, or are predicted to interact, with a virus or viral protein
Resource: http://phipster.org/

Genes (19):
ATM, CSNK2A1, ELAVL1, EZR, FN1, GRB2, ITGA4, SFN, SRC, STAT1, STAT3, TRIB3, TUBA1A, YWHAB, YWHAE, YWHAG, YWHAH, YWHAQ, YWHAZ
